Organism: Saccharomyces cerevisiae S288C
Source: Saccharomyces Genome Database phenotype annotations

Genes whose perturbation gives this phenotype (26):
- UPC2 (Upc2p): reduction of function, systematic mutation set PMID:34663920
- MKK1 (mitogen-activated protein kinase kinase MKK1): reduction of function, systematic mutation set PMID:34663920
- SAT4 (serine/threonine protein kinase SAT4): reduction of function, systematic mutation set PMID:34663920
- RPC53 (DNA-directed RNA polymerase III subunit C53): reduction of function, systematic mutation set PMID:34663920
- BIM1 (microtubule-binding protein BIM1): reduction of function, systematic mutation set PMID:34663920
- CHD1 (chromatin-remodeling ATPase CHD1): reduction of function, systematic mutation set PMID:34663920
- RRT14 (Rrt14p): reduction of function, systematic mutation set PMID:34663920
- ELO2 (fatty acid elongase ELO2): reduction of function, systematic mutation set PMID:34663920
- ECM22 (Ecm22p): reduction of function, systematic mutation set PMID:34663920
- VPS74 (Vps74p): reduction of function, systematic mutation set PMID:34663920
- ELO3 (fatty acid elongase ELO3): reduction of function, systematic mutation set PMID:34663920
- PHO23 (Pho23p): reduction of function, systematic mutation set PMID:34663920
- RPD3 (histone deacetylase RPD3): reduction of function, systematic mutation set PMID:34663920
- MSN4 (stress-responsive transcriptional activator MSN4): reduction of function, systematic mutation set PMID:34663920
- RAD55 (putative DNA-dependent ATPase RAD55): reduction of function, systematic mutation set PMID:34663920
- LHP1 (tRNA maturation protein LHP1): reduction of function, systematic mutation set PMID:34663920
- NSG1 (Nsg1p): reduction of function, systematic mutation set PMID:34663920
- HOG1 (mitogen-activated protein kinase HOG1): reduction of function, systematic mutation set PMID:34663920
- SWI3 (Swi3p): reduction of function, systematic mutation set PMID:34663920
- NEW1 (New1p): reduction of function, systematic mutation set PMID:34663920
- SLT2 (mitogen-activated serine/threonine-protein kinase SLT2): reduction of function, systematic mutation set PMID:34663920
- RIM15 (protein kinase RIM15): reduction of function, systematic mutation set PMID:34663920
- MCK1 (serine/threonine/tyrosine protein kinase MCK1): reduction of function, systematic mutation set PMID:34663920
- RPA43 (DNA-directed RNA polymerase I subunit RPA43): reduction of function, systematic mutation set PMID:34663920
- HMG1 (hydroxymethylglutaryl-CoA reductase (NADPH) HMG1): null, homozygous diploid PMID:14718668
- HMG2 (hydroxymethylglutaryl-CoA reductase (NADPH) HMG2): null, homozygous diploid PMID:14718668; reduction of function, systematic mutation set PMID:34663920

Phenotype: resistance to chemicals: decreased (atorvastatin)
Parent terms: is a resistance to chemicals: decreased
